Set: Polyarticular Juvenile Idiopathic Arthritis, Rheumatoid Factor Negative
Species: Homo sapiens
Database: Enrichr library DisGeNET
Set type: genes associated with a disease
Resource: https://www.disgenet.org

Genes (20):
- STAT1 (signal transducer and activator of transcription 1)
- PRR5L (proline rich 5 like)
- LTBR (lymphotoxin beta receptor)
- ZFP36L1 (ZFP36 like 1 zinc finger CCCH-type)
- STAT4 (signal transducer and activator of transcription 4)
- IL2RA (interleukin 2 receptor subunit alpha)
- FAS (Fas cell surface death receptor)
- COG6 (component of oligomeric golgi complex 6)
- IL6R (interleukin 6 receptor)
- IL2RB (interleukin 2 receptor subunit beta)
- LINC01104 (long independently transcribed non-coding RNA 1104)
- CARINH (colitis associated IRF1 antisense regulator of intestinal homeostasis)
- UBE2L3 (ubiquitin conjugating enzyme E2 L3)
- CCR3 (C-C motif chemokine receptor 3)
- TIMMDC1 (translocase of inner mitochondrial membrane domain containing 1)
- ATXN2 (ataxin 2)
- ANKRD55 (ankyrin repeat domain 55)
- JAZF1 (JAZF zinc finger 1)
- LNPEP (leucyl and cystinyl aminopeptidase)
- TYK2 (tyrosine kinase 2)
